Organism: Homo sapiens
Source: Enrichr library DepMap WG CRISPR Screens Sanger CellLines 2019
Set type: genes whose CRISPR knockout reduces the fitness of a cancer cell line
Resource: https://depmap.org/

Genes (618):
ACO2, ACSL3, ACTB, ACTR1A, ACTR3, ACTR8, ADAT2, ADAT3, ADH5, ADRM1, AGAP6, AHCY, AHCYL1, AIFM1, AIRIM, AK4, AKTIP, ALDH9A1, ALG10, ALG10B, ALG13, ALG5, ALG6, AMY1B, ANXA8L1,
ARFRP1, ARHGAP11A, ARHGEF12, ARHGEF33, ARHGEF35, ARID1A, ARPC1A, ARPC2, ARPC3, ASCC3, ASH2L, ATF4, ATIC, ATL1, ATL2, ATP13A1, ATP2B1, ATP5MC1, ATRN, B3GNT2, BARD1, BCAR1, BMPR1A, BNIP3, BORA,
BRAF, BRAP, BRAT1, BRD2, BRD8, BRI3, BTBD3, BTF3, BUD13, C19orf53, CAD, CAPS2, CCDC107, CCDC12, CCDC144A, CCDC174, CCDC6, CCDC86, CCNT2, CD3D, CDC25B, CDCA3, CDCA5, CDIPT, CDK2,
CDK6, CDS2, CENPT, CEP192, CEP290, CEP97, CERS2, CFLAR, CHD2, CHD4, CHKA, CHMP5, CHORDC1, CKS2, CLASRP, CMTR1, CNN2, CNOT1, CNTNAP3B, COASY, COG1, COG2, COG3, COG8, COP1,
COPS3, COX20, CPSF4, CRIPTO, CSNK2A1, CTBP2, CTC1, CTPS1, CTU1, CTU2, CUL2, CWC25, CWF19L1, CXXC1, CYB5B, CYFIP1, DCPS, DDX1, DDX11, DDX3X, DDX51, DEFA4, DEFB105A, DHODH, DHPS,
DHRSX, DHX33, DIDO1, DIS3, DLD, DLST, DNAAF10, DNAJC9, DNLZ, DNMT1, DOCK7, DOHH, DOLK, DPAGT1, DPF2, DPM2, DPM3, DPY30, DRD5, DROSHA, DYDC1, DYNLL1, E4F1, EAPP, EBPL,
EEF1E1, EEF1G, EEF2KMT, EFNA5, EGFR, EIF1AY, EIF2B1, EIF3H, EIF4G1, ELP2, ELP5, ELP6, EMC7, EPC2, EPG5, ESCO2, ETFRF1, EXOC1, EXOC2, EXOC5, EXOC7, EXOC8, F8A3, FAF2, FAM133B,
FAM156A, FAM168A, FAM25A, FAM86C1P, FAM91A1, FBXO42, FBXO9, FMC1-LUC7L2, FOXM1, FPGS, FXN, G3BP1, GAGE12H, GAR1, GCSH, GEMIN2, GFER, GFPT1, GGNBP2, GLE1, GLMN, GMNN, GNA12, GNB1L, GOLT1B,
GPAA1, GPX4, GSK3B, GSTA5, GTF2H2, GTF2H4, GTF2IRD2, GTF2IRD2B, GTF3C3, GTF3C4, GTF3C5, H3C8, HEMK2, HGS, HNRNPM, HSBP1, HSCB, HSP90B1, HSPA13, HSPE1-MOB4, HUS1, HUWE1, HYOU1, ICE2, IDH3A,
IDI1, IFNA21, IFNA4, IGF1R, IGF2BP3, ILK, IMPDH2, ING3, INO80B, INTS10, INTS12, INTS15, INTS5, IPO9, ISY1-RAB43, ITGAV, ITGB5, ITPK1, KANSL1, KAT5, KAT7, KATNB1, KDSR, KLRC4, KMT2A,
KRAS, KRT8, KRT83, KRTAP12-4, KRTAP4-8, KRTAP5-8, KTI12, LAGE3, LAMTOR2, LANCL3, LARP1B, LCE2B, LEMD2, LENG8, LIAS, LIMS1, LIMS4, LPAR1, LSM10, LSM12, LUC7L2, MAGEA2, MAGEA2B, MAGED4, MAPK1,
MAPK6, MBTPS1, MBTPS2, MCMBP, MCTS1, MEAF6, MED26, MED8, MESD, METAP1, METAP2, METTL5, MGAT1, MIS18A, MIS18BP1, MLST8, MMACHC, MNAT1, MOCS3, MPHOSPH8, MPI, MRE11, MRGBP, MSTO1, MT1B,
MTHFD1, MTMR6, MTPAP, MTR, MTRR, MVD, MYH9, MYRF, NAA25, NACA, NACA2, NADK, NAMPT, NBAS, NCKAP1, NCKAP5L, NDOR1, NDUFAB1, NDUFAF1, NELFA, NELFE, NFE2L3, NFRKB, NFYA, NFYB,
NHLRC2, NIPBL, NISCH, NKAPD1, NOC3L, NOLC1, NOP2, NOP53, NOP9, NPEPPS, NSMCE1, NSMCE2, NSMCE3, NSMCE4A, NUDCD3, NUMA1, NUP35, NUP58, NUTM2F, NXF2, NXT1, OGDH, OIP5, OLA1, ORC5,
OSBP, OSTC, OSTF1, PA2G4, PAIP1, PAPOLA, PAXBP1, PCDHGA1, PDCD5, PDCL, PDCL3, PDE6H, PDIA3, PFAS, PFDN1, PFDN5, PFN1, PGM3, PGS1, PIGL, PIGU, PIK3C3, PIK3CA, PIK3R4, PLAC1,
PNISR, PNKP, POLR1D, POLR1E, POLR1G, POLR3D, POTEG, POU2F1, PPCS, PPIE, PPIL1, PPP1CA, PPP1R14B, PPP1R35, PPP2CA, PPP2R3C, PPRC1, PQBP1, PRAC1, PRP4K, PRPF39, PRR3, PSMD8, PSME2, PSMG1,
PSMG2, PSTK, PTBP1, PTK2, PTMA, PTMS, PTP4A1, PYURF, RAB10, RAB18, RAB1B, RAB6A, RAB7A, RAD9A, RALBP1, RANBP1, RANBP2, RANBP3, RAP1B, RAP1GDS1, RAPH1, RBM10, RBM18, RBM28, RBM33,
RBM44, RBM7, RBSN, REPS1, RFK, RGP1, RGPD1, RGPD2, RGS13, RHOA, RIC1, RIC8A, RLIM, RMI1, RNASEK, RNF103-CHMP3, RNF4, RNF40, ROCK1, RPAIN, RPL10, RPN1, RPN2, RPS19BP1, RRAGA,
RRP36, RTCB, RTEL1, RTRAF, RTTN, RWDD4, RXRA, SART1, SASS6, SCAP, SEC16A, SEC61B, SEC63, SFSWAP, SHCBP1, SHOC2, SHQ1, SIAH1, SINHCAF, SKA3, SLC35A2, SLC39A10, SLC7A5, SLF2, SMG7,
SMG8, SNAP23, SNRNP48, SNRPC, SOD2, SPICE1, SREBF1, SREK1, SRF, SRPRB, SRSF6, SSR2, SSX5, STIL, STKLD1, STN1, STT3A, SUGT1, SUPT4H1, SURF6, SVBP, TAF13, TAF2, TAF5, TAF8,
TAMM41, TBCC, TBCE, TBL1XR1, TCF20, TEAD1, TELO2, TEN1, TFDP1, TGIF1, THAP11, THG1L, TIMM22, TIMM23, TLK2, TLN1, TMEM258, TNPO1, TNS3, TOMM20, TPI1, TPRKB, TRAPPC13, TRIM37, TRMT10A,
TRMT6, TRPM7, TSC22D2, TSEN2, TTC4, TTF1, TUBB4B, TUBE1, TUBG2, TYMS, UBA3, UBA5, UBA6, UBC, UBE2H, UBE2K, UBE2N, UBIAD1, UFC1, UFL1, UFM1, UFSP2, UGP2, UMPS, UPK3BL1,
UQCRH, URM1, USE1, USP36, USP7, UTP23, UTP3, UVRAG, UXS1, VBP1, VCL, VCX2, VEZT, VHL, VMA12, VMA21, VMA22, VPS13D, VPS16, VPS29, VPS35, VPS37A, VPS50, VPS52, VPS53,
VPS54, VPS72, VRK1, WAC, WBP1, WDR46, WDR55, WDR7, WDR73, WDR74, WDR83, WNK1, WWTR1, XCL1, XPOT, XRCC2, XRCC3, YEATS4, YPEL5, YWHAE, YWHAZ, YY1, ZC3H13, ZC3H18, ZCRB1,
ZMAT2, ZMAT5, ZNF143, ZNF212, ZNF236, ZNF431, ZNF574, ZNF593, ZNF658, ZNF674, ZNF69, ZNF705D, ZNHIT3, ZNHIT6, ZNRD2, ZRANB2, ZRSR2, ZZZ3

Set: OVCAR-5
